# CCGAGCC

Organism: Homo sapiens
Source: miEAA, miRBase Seed family mature

microRNAs (1):
- hsa-miR-615-3p
